TIMM44
Homo sapiens, Harmonizome dataset Pathway Commons Protein-Protein Interactions

translocase of inner mitochondrial membrane 44 homolog (yeast).  (NCBI Entrez Gene Database, 10469)

Link: http://www.ncbi.nlm.nih.gov/gene/10469
Set type: interacting protein
Association: protein-protein associations from low-throughput or high-throughput protein-protein interaction data
Measurement: association by data aggregation

Genes (461):
AARS1, ABAT, ABCF1, ABL1, ACAA1, ACAD9, ACAT1, ACLY, ACO2, ACTB, ACTC1, ACTN1, ACTN4, ACTR1A, AHCYL1, AHCYL2, AHNAK, ALB, ALDOA, ALDOC, ALYREF, ANAPC10, ANP32A, ANP32B, ANXA2,
AP3B1, AP3D1, APEX1, ARAF, ARCN1, ARF1, ARHGAP1, ARL1, ARL8B, ARPC4, ASF1A, ASH2L, ASNS, ASPRV1, ATG7, ATIC, ATP2A2, ATP5F1B, BACH1, BCAS2, BCL7C, BET1, BZW1, C1orf35, CAD,
CALML3, CALML5, CAMSAP3, CAND1, CCDC59, CCT7, CDC23, CDC42, CDC73, CDK2, CDK5, CDSN, CDV3, CELF2, CEP55, CFL1, CHAF1A, CLASP1, CLIC1, CLTC, CLTCL1, CNDP2, CNOT12, COA5, COL1A1,
COPA, COPG1, COX5B, CPSF6, CS, CSE1L, CTPS1, CTSD, CTTN, CUL2, CUL3, DAGLB, DAZAP1, DCAF1, DCPH1, DDX3X, DES, DHX29, DHX9, DNAJA2, DNAJB6, DNAJC9, DNM1L, DSC1, DSP,
DTD1, DYNC1H1, DYNLL2, E2F1, ECPAS, EEF1A1, EEF1A2, EEF1G, EEF2, EIF4A1, EIF4G3, ENO1, ERCC1, ERCC4, ESS2, ESYT1, ETFA, EZR, F7, FABP5, FASN, FERMT2, FIP1L1, FIS1, FKBP1A,
FLG, FLNA, FLNB, FLYWCH1, FXN, G6PD, GANAB, GAPDH, GARS1, GATAD2A, GCN1, GFAP, GIPC1, GNL3L, GOT1, GPI, GSN, GSTP1, GTF3C4, GTSE1, H1-3, HADHA, HADHB, HDHD5, HEBP2,
HEY1, HIKESHI, HMGB1, HMMR, HNRNPA1, HNRNPA2B1, HNRNPK, HOXA9, HOXB9, HOXC8, HOXC9, HP, HSCB, HSP90AA1, HSP90AB1, HSP90B1, HSPA1B, HSPA4, HSPA5, HSPA8, HSPA9, HSPB1, HSPD1, HSPE1, HSPH1,
HUWE1, HYOU1, IDH1, IDH2, IDH3G, IER3IP1, IGHA1, IGHM, IGKV1-5, IGLC1, INPP4B, IPO5, IPO7, IQGAP1, JUP, KEAP1, KLF16, KPNA1, KPNA3, KPNA4, KPNB1, KRT10, KRT18, KRT19, KRT4,
KRT77, KRT8, KYNU, LDHA, LDHB, LENG1, LSM14A, LSM2, MAGED1, MAP7D2, MARCKS, MARK2, MAX, MAZ, MCM5, MDH2, MED14, MED30, MED8, MKI67, MKLN1, MOGS, MRPL53, MSANTD4, MSH2,
MSX1, MTHFD1, MYC, MYH10, MYH11, MYH9, MYL12A, MYL6, MYO1C, MZT2B, NACA, NCAPD3, NCOR1, NDUFA2, NDUFA7, NEFM, NHERF1, NIF3L1, NME1, NME2, NPEPPS, NPM1, NSDHL, NUMA1, NUP153,
NUP155, NUP50, OPA1, OTUB1, OXSR1, P4HB, PABPC1, PCBP1, PCK2, PDCD6, PDCD7, PDIA3, PDIA4, PFKL, PFKP, PFN1, PGAM5, PGK1, PGM2, PHGDH, PIN4, PKLR, PKM, PLCB3, PLS3,
PMPCA, PMPCB, POLR2A, PPIB, PPIF, PPIL1, PPP2R2D, PPP2R3A, PRC1, PRDX1, PRDX2, PRDX3, PRDX6, PRKAR2A, PRKCI, PRKDC, PRMT1, PRPF19, PRPF31, PRPF6, PRPF8, PRXL2A, PSMA5, PSMA7, PSMB2,
PSMC1, PSMC6, PSMD2, PSMD6, PTBP3, PUS1, PYGB, RAB10, RAB1A, RAB23, RAB7A, RAB8B, RABAC1, RAC3, RACK1, RAE1, RAN, RANBP9, RANGAP1, RAP2C, RBFOX2, RBM27, RBM39, RBMS1, RCBTB1,
RER1, RNPC3, RPL11, RPL18, RPL30, RPL31, RPL35A, RPL38, RPLP0, RPRD1A, RPS10, RPS11, RPS14, RPS16, RPS19, RPS19BP1, RPS2, RPS24, RPS25, RPS27, RPS28, RPS4X, RPS7, RTCB, RUVBL1,
S100A8, SACK1D, SARNP, SARS1, SBDS, SCO2, SCP2, SEC16A, SEC22B, SEC23A, SEC24B, SEPTIN9, SERPINA1, SERPINB4, SERPINB5, SERPINE1, SERPINH1, SF3B1, SF3B5, SHMT2, SIN3A, SKA3, SLC25A13, SLC3A2, SLX4,
SLX4IP, SMARCA5, SMARCB1, SNAP29, SNRNP35, SNRPA, SNRPE, SNX3, SPTAN1, SQSTM1, SRI, SRP19, SSBP1, SSRP1, SUGP1, SUMO2, SYNCRIP, SYNE1, TAF1, TAF15, TAGLN2, TARDBP, TERF2, TF, TFCP2,
TGM3, THOC2, THY1, TIA1, TIMM17A, TIMM23, TKT, TMED10, TMPO, TMX1, TNPO1, TNPO2, TNRC6C, TOPBP1, TP53, TPI1, TPM1, TRAP1, TRIM25, TRIM28, TRIM33, TRIP11, TUBA1A, TUBA1B, TUBA1C,
TUBA3C, TUBB, TUBB1, TUBB2A, TUBB3, TUBB4B, TXN, UBC, UBE2L3, UBE2O, UBR5, UGDH, UPF1, UPF2, VAT1, VCL, VCP, VPS45, WDR1, WDR41, WDR48, XPO1, XPO5, XRCC5, XRCC6,
YBX1, YBX3, YIPF1, YKT6, YWHAB, YWHAE, YWHAZ, ZMAT5, ZNF768, ZNFX1, ZYX
